Relations of Homo sapiens SHFL in MSigDB transcription factor motif sets, through Pathway Commons

SHFL has its expression controlled by HNF4A; IRF7; NR2F2; PITX2; PPARA; SP1; VDR.